Organism: Homo sapiens
Source: Harmonizome dataset InterPro Predicted Protein Domain Annotations
Set type: protein domain
Association: protein-protein domain associations by sequence similarity to domain signatures
Measurement: association by computational motif search

Genes (7):
ECE1, ECE2, ECEL1, KEL, MME, MMEL1, PHEX

Gene set: Peptidase M13, C-terminal domain
Link: https://www.ebi.ac.uk/interpro/entry/IPR018497
